Organism: Homo sapiens
Source: miEAA, miRTarBase mature

microRNAs (3):
- hsa-miR-504-5p
- hsa-miR-193b-3p
- hsa-miR-26a-5p

microRNA set: ZNF814
